microRNA set: dGMP metabolic process (GO:0046054)
Species: Mus musculus
Database: miEAA, GO Annotations indirect mature

microRNAs (2):
- mmu-miR-190a-5p
- mmu-miR-9-5p
